Arachidonate 12-lipoxygenase, 12R-type (ALOX12B)
Therapeutic Target Database, clinical trial target

Gene: ALOX12B
Synonyms: 12R-LOX; 12R-lipoxygenase; Epidermis-type lipoxygenase 12
EC number: EC 1.13.11.-
Function: Catalyzes the regio and stereo-specific incorporation of a single molecule of dioxygen into free and esterified polyunsaturated fatty acids generating lipid hydroperoxides that can be further reduced to the corresponding hydroxy species (PubMed:9837935, PubMed:9618483, PubMed:21558561). In the skin, acts upstream of ALOXE3 on the lineolate moiety of esterified omega-hydroxyacyl-sphingosine (EOS) ceramides to produce an epoxy-ketone derivative, a crucial step in the conjugation of omega-hydroxyceramide to membrane proteins (PubMed:21558561). Therefore plays a crucial role in the synthesis of corneocytes lipid envelope and the establishment of the skin barrier to water loss (PubMed:21558561). May also play a role in the regulation of the expression of airway mucins (PubMed:22441738). {ECO:0000269|PubMed:21558561, ECO:0000269|PubMed:22441738, ECO:0000269|PubMed:9618483, ECO:0000269|PubMed:9837935}.

Drugs by highest clinical status
Phase 2: VLX-1005
